Organism: Schizosaccharomyces pombe
Source: Gene Ontology annotations
Aspect: cellular component
Evidence codes: EXP inferred from experiment; IDA direct assay; IMP mutant phenotype

Genes annotated directly (4):
- ark1 (aurora kinase): is active in, IDA (existence overlaps meiotic anaphase I) PMID:26696398
- ase1 (antiparallel microtubule cross-linking factor Ase1): is active in, IMP (existence overlaps meiotic M phase) PMID:34346498
- bir1 (survivin Bir1): is active in, IDA (existence overlaps meiotic anaphase I) PMID:11861551; IDA (existence overlaps meiotic anaphase II) PMID:11861551
- klp9 (kinesin-6 family microtubule motor protein Klp9): is active in, EXP (existence overlaps meiotic M phase) PMID:34346498

GO term: meiotic spindle midzone
The area in the center of the meiotic spindle where the spindle microtubules from opposite poles overlap.
Identifier: GO:1990385
Parent terms: is a spindle midzone; part of meiotic spindle
